# Muscular Dystrophy, Facioscapulohumeral

Organism: Homo sapiens
Source: Enrichr library Elsevier Pathway Collection
Set type: genes taking part in a curated pathway
Resource: http://www.transgene.ru/disease-pathways/

Genes (16):
AR, CDKN1A, CRYM, DUX4L1, FRG1, FRG2, GPX3, MYOD1, PITX1, RBFOX1, SLC16A2, SMCHD1, SP1, TP53, TRIM63, UPF1
